Transcription factor: BORCS8-MEF2B (BORCS8-MEF2B readthrough)
Species: Homo sapiens
Database: ChEA3 tissue library, endocrine glands
Content: genes co-expressed with the factor in samples of this tissue

Co-expressed genes (300):
RP11-15K19.2, FKBPL, AC083899.3, MEIS3P2, AJM1, NR2C2AP, RP11-242D8.3, FAM78B, CTC-360G5.8, SAAL1, CNTROB, HNRNPA3P10, CDK11B, C9orf40, CTBP2P4, SRSF9P1, RP11-334L9.1, HIRIP3, GPATCH4, RP11-532L16.1, PRPF40B, GTF2F1, RPS10-NUDT3, TAF6, AC013399.3,
MLF2, HTR3A, NPM1P32, CFAP53, U2AF2, RNPS1P1, RPL23AP44, DDX3P3, RP11-382N13.1, CBX3P4, RP11-30M20.1, ZNF575, TFF1, HNRNPA1P52, BACC1, CCDC42, MORF4, RAB5C, RRP9, RPL35P9, RP11-114F3.2, RPS24P18, HUS1B, ZFPM1, SMARCB1,
ELL3, TELO2, FBXL6, UBE2NL, NCSTN, RPL18AP7, DNAAF2, GIT1, LA16C-306E5.1, NELFB, C9, RP11-446E24.4, RPL30P13, H3P12, KRT18P58, OR10R1P, LA16C-349E11.1, SCAF1, RUSC1, SNAPC4, RPS4XP10, ATXN7L3, RP11-791G16.4, TMED9, RP3-334F4.2,
RP11-355K23B.1, HNRNPA1P67, WDR82P1, RPS18P1, BIRC8, TBL3, RP11-555H23.1, NDUFB1P2, RPS5P3, AC013410.1, RP11-172C16.4, RP1-253B10.1, RP11-29H23.5, RNPS1, RPS4XP15, TMEM186, NDUFA3P6, CTD-2538A21.1, OR52R1, RPL19P18, PRELID3BP11, YTHDF2P1, GTF2F2P1, HNRNPA1P23, RP11-439A17.5,
ARHGAP42P1, RP11-248E9.7, CWC27, CAPNS1, PDE6D, RPL31P41, MRPL38, RP11-322E11.1, HMGN1P4, IL17D, RP11-402P6.3, RP11-402P6.4, RARRES2P11, RP1-13D10.5, PPIAP30, UBL5P2, SLC39A1, TMEM185B, SH3KBP1, AC079305.5, CTB-180A7.8, NUTF2P6, RP3-347M6.2, CTD-2186M15.1, RP11-10D7.5,
RP11-174E22.2, KRT18P29, FNTAP1, PPIAP28, RPS3AP52, RP11-925D8.1, SEPTIN3, RPS24P1, AC097713.5, HNRNPA1P18, ELFN1, ZNF691, ASLP1, RPS17P2, HDHD2, NPM1P28, MRPS21P6, RP11-276H19.4, RP11-255I10.1, RP11-335F8.2, CTA-268H5.9, PIGPP3, AP000721.4, RPL35AP19, BORCS8P1,
SLC45A2, PIAS3, RP11-19J5.1, COX6CP7, AC098592.6, CYB5AP4, HMGB3P19, ELOCP32, RP11-65E22.2, RP11-155G14.1, HMGN2P24, RP11-701B6.1, RPL23AP77, DUX4L16, AC005229.7, PRDX2P2, RP11-151H2.3, CCDC106, DIAPH1, RP11-710E1.1, RP11-548N1.1, CAMKV, CTB-85P21.1, SMARCD1, CTD-2530H12.5,
PRELID3BP6, EEF1A1P21, LRRC42, GAPDHP59, RAB11B, PPIAP14, MPND, ZNF865, SUMO2P10, AC125238.2, RP11-318G8.2, CIZ1, HSPA8P15, CNOT3, SH3GLB2, CTD-2555K7.1, PRKCSH, WDR53, RPUSD1, RP11-540B6.2, RPL29P24, SLC35B2, RP11-422P24.9, TPT1P12, RP11-52B19.1,
RPS3AP35, FCF1P2, PIGT, NDUFB4P3, RP13-225O21.5, CHCHD3P3, FTSJ3, RPS7P8, UCK1, AC079776.4, RP11-22B10.3, MFSD1P1, BRPF3, AC017078.1, NPM1P52, RP11-750I4.2, NTNG2, SYPL1, MTND5P17, PHB1P11, COX6A1P3, RP11-112N19.2, IL20RA, GAPDHP28, RP11-708H21.1,
ATP1B3P1, RP13-235E23.1, POLRMT, SHISAL2B, PTPN20CP, SLC4A9, RP11-471L13.3, AC024082.3, LSM2, SMPD2, EIF5P2, STRAP, GNB2, RP11-274M17.1, MYL6P1, ADPRM, CTA-714B7.4, CTB-152G17.4, GSTO3P, MTND1P22, RING1, TNK1, TATDN2, TATDN2P1, PRR14,
SUMO2P7, INTS5, RP11-29O6.2, CHCHD4, RP11-271C24.3, RFXAP, RPL35P8, TCEAL3, POLD2P1, ARTN, FBRS, GSK3A, MARS1, NRSN2, CTD-2562G15.2, EMD, TPT1P2, RPL23AP59, SDF4, RAB14, NUDT10, PRRC2A, COPZ1, MSTO1, RP11-229M1.2,
ATP5F1AP7, HNRNPA1P61, KNOP1P4, NSA2, GTPBP6, RETREG2, HNRNPA0, LRRC14, HRAS, RP13-608F4.5, RPL29P22, MORF4L1P5, MYL6P4, RP11-93H12.3, RP11-278L15.6, PTMS, ZBTB12, NAXE, CRYBA1, AKR1B1P7, PPP1R16A, CDK18, STK16, TEX261, PDAP1
